Organism: Homo sapiens
Source: miEAA, miRWalk Diseases mature

microRNAs (4):
hsa-miR-125b-5p, hsa-miR-19b-3p, hsa-miR-302b-5p, hsa-miR-323a-3p

microRNA set: Fragile X Syndrome
